# HOXA13 (homeobox A13)

Organism: Homo sapiens
Source: ChEA3 tissue library, upper GI
Content: genes co-expressed with the factor in samples of this tissue

Co-expressed genes (300):
FKRP, IHO1, KRT8P36, RP11-570P14.1, NTSR1, CTC-448F2.3, RP11-134F2.7, RP11-296O14.1, OR6C4, RP11-93H12.3, RP11-678D18.1, CTD-2315A10.2, AC245015.1, CEP57L1P1, MELK, RP11-451O13.1, BCAN, RP11-440K22.1, CD200R1L, RP13-75G22.1, AURKB, NPHP3-ACAD11, RPL21P109, RP11-432F4.2, TMEM253,
PCNA, CCNA2, HMGN2, BIRC5, GAPDHP39, SLC22A10, RP11-435F13.2, LRRC8E, KCND1, DEPDC1B, TEKT5, MID1, CTC-260E6.2, CDCA4, RRM2, AC105399.2, RP11-446E24.4, KIF18B, RP11-83J16.1, AC108039.1, MAD2L1, NEIL3, RP11-69L16.5, RAD51AP1, PBK,
OR10R1P, POLR1G, IL7, HEY1, CLN6, RPL13AP17, CPNE1, PLA2G4A, RHEB, ADAM22, SMC4, KIF4A, NCAPH, UBE2C, MINAR1, NHLRC1, CDK1, LAMP5, RPSAP43, RP11-290L1.4, SMG7, AC007560.1, SPAG5, RP13-140E4.1, RP11-395M19.1,
LLPAC-136A2.1, KIF11, RP11-504P24.5, MTND2P11, RACGAP1, RRM1, PRC1, SERPINA12, SHCBP1, TUBB, CKAP2L, NUF2, MTCYBP14, RBM44, CDCA3, SEPTIN7P7, FOXN4, FOXB2, ELOVL3, KNSTRN, RP11-129B9.1, AC015688.3, SHC4, ZNF625, RALY,
FNTA, MAN2B2, RP4-682C21.2, CERKL, RP11-204K16.1, FOXL2, CDC20, RP11-15K19.2, DNAJC5G, RP4-765C7.2, SMC2, HJURP, TIMELESS, VPS37A, POLE2, ATP8A2P1, CENPW, NDUFB1P2, KIF20B, SOX10, HSPE1P27, MKI67, RP11-235D19.2, MCM7, DEK,
NUSAP1, HMGN2P4, RP11-478C6.6, ROPN1, TUBA1B, CDCA8, AURKA, TPX2, USP1, REXO4, TNIK, ARL2BP, AC021016.7, CDC25C, AC005776.1, CKAP2, CTD-2651C21.3, HMGB1, HNRNPCP1, RP3-393P12.1, KBTBD11-OT1, SMC1A, SCGB3A2, CTCF, H4C3,
CGAS, RBMXL1, H3-3B, DTD2, RP3-509L4.3, MXD3, RHBDL3, PLK1, TK1, RNF144A, DCLRE1B, DNM3, MCM2, TYRP1, CFAP97, KIF23, CENPA, S100B, AARD, HOXD8, PRR11, NDC1, HNRNPA2B1, TROAP, HMMR,
CDCA5, BHMT2, ANAPC11, TMEM9, TYMS, DDIAS, FOXI3, ANLN, PABPC1P3, AC073465.3, TOPBP1, TPM3P4, CENPP, TFDP1, BMPR1A, RFC4, RAD51, BUB1, GAPDHP40, ARHGAP11A, RP11-15H20.2, PF4V1, DEPDC1, OLFML2A, GABRQ,
AC243687.1, NCAPD2, IRF4, RNASEH2C, RP1-121G13.3, AC007899.3, ORC1, BUB1B, CTDSPL2, TOP2A, FAM81A, KIF14, HAUS4, SPDL1, POC1A, HIRIP3, ZNF488, WDR76, FAM3C2P, SCART1, FGD1, EEF1A1P13, DDX11, LSM1P1, RPL7AP26,
CHAF1A, ATP1B3, ENTREP3, VRK1, PAQR4, DNA2, GIPC3, MPHOSPH9, RPL39P18, CFL1, UBE2T, SLC52A2, RP11-357K9.2, TCOF1, GAPDHP60, MAPK6P2, ASPM, TMEM91, SPIN4, PSRC1, MTHFD2, LAPTM4B, VCPKMT, MIS18A, TBL2,
AC005722.4, RFWD3, TMPO, CKS1B, MYBL2, RAN, MCM4, COMMD4, HSPA8P16, SGO1, POU5F1P5, SAPCD2, PPP1R18, TOMM34, CRCP, MGME1, PWP1, AC016909.2, PNPLA5, UBE2V1P1, PCK2, ARPC1B, IGF2BP1, ABCD2, PAQR6,
PAXX, LINS1, KIF22, RP11-23E10.4, XKR5, SEL1L2, PSAT1, TICRR, MCCC2, RP11-603B24.2, DLGAP5, CDK5RAP2, CD276, SF3A1, SKP2, HROB, FDX1P1, MCM8, RP5-1065J22.2, OFCC1, RP4-785G19.2, VN2R3P, NUP85, CENPL, ATAD2
